retinal detachment
Xenopus laevis, Alliance of Genome Resources disease annotations

Separation of the inner layers of the retina (neural retina) from the pigment epithelium. Retinal detachment occurs more commonly in men than in women, in eyes with degenerative myopia, in aging and in aphakia. It may occur after an uncomplicated cataract extraction, but it is seen more often if vitreous humor has been lost during surgery. (Dorland, 27th ed; Newell, Ophthalmology: Principles and Concepts, 7th ed, p310-12).

Identifier: DOID:5327
Synonyms: Retinal Detachments; Retinal Pigment Epithelial Detachment
Parent terms: is a retinal disease
Evidence codes: IEA electronic annotation

Associated genes (10):
- apoa4.L (apolipoprotein A4 L homeolog): marker via orthology, IEA based on APOA4 (Hsa)
- apoa4.S (apolipoprotein A4 S homeolog): marker via orthology, IEA based on APOA4 (Hsa)
- cfh.L (complement factor H L homeolog): implicated via orthology, IEA based on CFH (Hsa)
- cfh.S (complement factor H S homeolog): implicated via orthology, IEA based on CFH (Hsa)
- col2a1.L (collagen, type II, alpha 1 L homeolog): implicated via orthology, IEA based on COL2A1 (Hsa)
- col2a1.S (collagen, type II, alpha 1 S homeolog): implicated via orthology, IEA based on COL2A1 (Hsa)
- edn1.L (endothelin 1 L homeolog): marker via orthology, IEA based on EDN1 (Hsa)
- edn1.S (endothelin 1 S homeolog): marker via orthology, IEA based on EDN1 (Hsa)
- il6.L (interleukin 6 L homeolog): marker via orthology, IEA based on IL6 (Hsa)
- il6.S (interleukin 6 S homeolog): marker via orthology, IEA based on IL6 (Hsa)
